# Lysophosphatidic Acid LPA2 Signalling

Organism: Rattus norvegicus
Source: SMPDB, Enrichment Map gene sets
Note: members projected from human orthologs

Genes (7):
Adcy1, Akt1, Gnb1, Itpr1, Lpar2, Plcb1, Srf

Identifier: SMP0063753
